Structure: caudal ganglionic eminence ventricular zone
Species: Mus musculus
Database: Alliance of Genome Resources curated wild-type expression
Identifier: EMAPA:38302
Parent terms: is a ganglionic eminence ventricular zone; part of caudal ganglionic eminence
Aspect: anatomical structure

Genes expressed here (24):
- Ascl1 (achaete-scute family bHLH transcription factor 1): (TS21, RNA in situ) PMID:10101124
- Ccnd1 (cyclin D1): (TS20, immunohistochemistry) PMID:16627858; (TS22, immunohistochemistry) PMID:16627858
- Ccnd2 (cyclin D2): (TS22, immunohistochemistry) PMID:16627858; (TS20, immunohistochemistry) PMID:16627858
- Cenpf (centromere protein F): (TS20, RNA in situ) PMID:35175194
- Dlx2 (distal-less homeobox 2): (TS20, knock-in reporter) PMID:11060228
- Dlx6os1 (distal-less homeobox 6, opposite strand 1): (TS22, RNA in situ) PMID:15376329
- Ednrb (endothelin receptor type B): (TS20, RNA in situ) PMID:35175194
- Epop (elongin BC and polycomb repressive complex 2 associated protein): (TS20, RNA in situ) PMID:23180766
- Fabp7 (fatty acid binding protein 7, brain): (TS20, RNA in situ) PMID:35175194
- Fgfr3 (fibroblast growth factor receptor 3): (TS20, RNA in situ) PMID:35175194
- Hmga2 (high mobility group AT-hook 2): (TS22, RNA in situ) PMID:35175194; (TS20, RNA in situ) PMID:35175194
- Id4 (inhibitor of DNA binding 4): (TS20, RNA in situ) PMID:35175194
- Igfbp5 (insulin-like growth factor binding protein 5): (TS22, RNA in situ) PMID:35175194; (TS20, RNA in situ) PMID:35175194
- Mest (mesoderm specific transcript): (TS20, RNA in situ) PMID:35175194
- Nes (nestin): (TS20, RNA in situ) PMID:35175194
- Nrarp (Notch-regulated ankyrin repeat protein): (TS20, RNA in situ) PMID:35175194
- Pkdcc (protein kinase domain containing, cytoplasmic): (TS20, RNA in situ) PMID:35175194
- Prc1 (protein regulator of cytokinesis 1): (TS20, RNA in situ) PMID:35175194
- Ptx3 (pentraxin related gene): (TS20, RNA in situ) PMID:35175194
- Sfrp1 (secreted frizzled-related protein 1): (TS22, RNA in situ) PMID:35175194; (TS20, RNA in situ) PMID:35175194
- Slc1a3 (solute carrier family 1 (glial high affinity glutamate transporter), member 3): (TS20, RNA in situ) PMID:35175194; (TS22, RNA in situ) PMID:35175194
- Sox6 (SRY (sex determining region Y)-box 6): (TS22, RNA in situ) PMID:35175194
- Sparc (secreted acidic cysteine rich glycoprotein): (TS22, RNA in situ) PMID:35175194; (TS20, RNA in situ) PMID:35175194
- Ube2c (ubiquitin-conjugating enzyme E2C): (TS20, RNA in situ) PMID:35175194
